Organism: Homo sapiens
Source: Alliance of Genome Resources disease annotations
Evidence codes: IAGP association of genotype and phenotype

Associated genes (1):
- MYPN (myopalladin): implicated, IAGP

Disease: dilated cardiomyopathy 1KK
A dilated cardiomyopathy that has material basis in mutation in the MYPN gene on chromosome 10q21.
Identifier: DOID:0110445
Synonyms: CMD1KK
Parent terms: is a autosomal dominant disease; is a dilated cardiomyopathy
